PTB domain binding
Canis lupus familiaris, Gene Ontology annotations

Binding to a phosphotyrosine-binding (PTB) Binding to a phosphotyrosine-bindin domain.

Identifier: GO:0051425
Synonyms: phosphotyrosine-interacting domain binding
Parent terms: is a protein domain specific binding
Aspect: molecular function
Evidence codes: IEA electronic annotation

Genes annotated directly (1):
- NUP62 (nucleoporin 62): enables, IEA
